# B cell

Organism: Caenorhabditis elegans
Source: Alliance of Genome Resources curated wild-type expression

Rectal cell, postembryonic blast cell in male

Genes expressed here (24):
- nhr-67 (Nuclear hormone receptor family member nhr-67): (Nematoda Life Stage, in situ reporter) PMID:19641012
- sem-4 (Spalt-like protein sem-4): (Nematoda Life Stage, in situ reporter) PMID:10926783; (Nematoda Life Stage, in situ reporter) PMID:18308937
- lin-17 (Frizzled-4): (Nematoda Life Stage, in situ reporter) PMID:8804313; (Nematoda Life Stage, in situ reporter) PMID:16631156
- peb-1 (FLYWCH-type zinc finger-containing protein peb-1): (Nematoda Life Stage, immunohistochemistry) PMID:15581870
- egl-26 (Egg-laying defective protein 26): (Nematoda Life Stage, in situ reporter) PMID:11784109
- ref-2 (Zinc finger transcription factor ref-2): (Nematoda Life Stage, immunohistochemistry) PMID:12091304; (Nematoda Life Stage, in situ reporter) PMID:19386265
- inx-5 (Innexin-5): (Nematoda Life Stage, in situ reporter) PMID:19621339
- lin-29 (C2H2-type domain-containing protein;Zinc finger transcription factor lin-29): (Nematoda Life Stage, immunohistochemistry) PMID:8756296
- egl-20 (Protein Wnt): (Nematoda Life Stage, RNA in situ) PMID:21653614; (Nematoda Life Stage, in situ reporter) PMID:10619031; 2 more
- dmd-3 (Doublesex- and mab-3-related transcription factor dmd-3): (Nematoda Life Stage, in situ reporter) PMID:18550714
- sox-2 (HMG box domain-containing protein;Transcription factor sox-2): (Nematoda Life Stage, RNA in situ) PMID:26153233
- pak-1 (Serine/threonine-protein kinase pak-1): (Nematoda Life Stage, in situ reporter) PMID:9535804
- lin-44 (Abnormal cell lineage protein 44): (Nematoda Life Stage, RNA in situ) PMID:21653614
- hst-3.1 (Sulfotransferase domain-containing protein): (Nematoda Life Stage, in situ reporter) PMID:23451335
- mig-5 (Segment polarity protein dishevelled homolog mig-5): (Nematoda Life Stage, in situ reporter) PMID:16631156
- cdh-3 (Cadherin-3): (Nematoda Life Stage, in situ reporter) PMID:10511553
- egl-5 (Homeobox protein egl-5): (Nematoda Life Stage, immunohistochemistry) PMID:10049576; (Nematoda Life Stage, in situ reporter) PMID:8101474
- srx-4 (G-protein coupled receptors family 1 profile domain-containing protein): (Nematoda Life Stage, in situ reporter) PMID:29293491
- ceh-6 (Homeobox protein ceh-6): (Nematoda Life Stage, immunohistochemistry) PMID:11171402
- dpy-23 (AP-2 complex subunit mu): (Nematoda Life Stage, in situ reporter) PMID:18160346
- pezo-1 (Piezo-type mechanosensitive ion channel component 1): (Nematoda Life Stage, in situ reporter) PMID:35100363
- mom-2 (Protein mom-2): (Nematoda Life Stage, in situ reporter) PMID:19154732
- mab-9 (T-box protein 12): (Nematoda Life Stage, in situ reporter) PMID:10716947
- pnc-1 (nicotinamidase): (Nematoda Life Stage, in situ reporter) PMID:24753121

Identifier: WBbt:0003825
Parent terms: is a blast cell; is a rectal epithelial cell
